Set: H3K4me1_Fetal Brain (part 1 of 2)
Species: Homo sapiens
Database: Harmonizome dataset Roadmap Epigenomics Histone Modification Site Profiles
Set type: histone modification site profile
Association: gene-histone modification site profile associations by modification of histone near gene in cell or tissue
Measurement: histone DNA-binding by ChIP-seq

Genes (4227):
A4GALT AASDH ABCA15P ABCA5 ABCB4 ABCB6 ABCC4 ABCD1 ABCE1 ABCG2 ABCG4 ABHD1 ABHD12B ABHD5 ABLIM1 ABRAXAS1 ABT1 ACAA1 ACAA2 ACAD10 ACAD8 ACADL ACADS ACAN ACBD4
ACCS ACD ACE ACHE ACIN1 ACO1 ACOT11 ACOT4 ACOT8 ACOT9 ACOXL ACP2 ACRBP ACSF2 ACSM1 ACTA2 ACTC1 ACTN2 ACTR3C ACTR8 ACVR1 ACY3 ACYP2 ADA ADAM10
ADAM11 ADAM15 ADAM17 ADAM8 ADAM9 ADAMTS10 ADAMTS12 ADAMTS15 ADAMTS18 ADAMTS19 ADAMTS2 ADAMTS20 ADAMTS3 ADAMTS6 ADAMTS9 ADAMTSL1 ADAMTSL4 ADAMTSL5 ADAP2 ADARB1 ADCK1 ADCY2 ADCY6 ADGB ADGRA1
ADGRA3 ADGRB1 ADGRD1 ADGRD2 ADGRF3 ADGRG3 ADGRV1 ADM ADORA2A-AS1 ADPGK ADPRM ADRA1A ADRB2 ADSL AFF1 AFG1L AFG3L1P AGA AGAP3 AGBL2 AGBL3 AGBL4 AGBL5 AGER AGMAT
AGTR1 AHCTF1 AHCY AHI1 AHI1-DT AHSA1 AIDA AIF1L AIFM2 AIRE AIRIM AJM1 AK7 AK8 AK9 AKAIN1 AKAP7 AKAP8 AKNAD1 AKT1S1 ALDH1A2 ALDH1A3 ALDH1B1 ALDH2 ALDH4A1
ALDH5A1 ALDH6A1 ALDOA ALDOC ALG11 ALG12 ALG14 ALG5 ALG6 ALG8 ALG9 ALK ALKAL1 ALKBH1 ALKBH4 ALKBH6 ALOX12 ALOX15 ALOX5 ALX4 ALYREF AMBRA1 AMDHD1 AMFR AMIGO2
AMMECR1 AMZ2P1 ANAPC1 ANAPC11 ANAPC16 ANG ANGPTL5 ANK3 ANKAR ANKRA2 ANKRD16 ANKRD18B ANKRD18DP ANKRD19P ANKRD24 ANKRD26 ANKRD28 ANKRD29 ANKRD31 ANKRD34C ANKRD35 ANKRD36BP2 ANKRD40CL ANKRD42 ANKRD49
ANKRD53 ANKRD55 ANKRD6 ANKS1A ANLN ANO10 ANO5 ANPEP ANXA11 ANXA2 ANXA2R ANXA3 ANXA4 ANXA5 AOX1 AP1S1 AP4B1 AP4E1 AP5S1 AP5Z1 APAF1 APBA3 APBB2 APBB3 APEH
APH1B APIP APLF APMAP APOBEC3C APOBEC3D APOBEC3F APOC1 APRT APTX AQP1 AQP3 AQP6 ARB2A ARC AREL1 ARFRP1 ARHGAP1 ARHGAP10 ARHGAP18 ARHGAP20 ARHGAP22 ARHGAP24 ARHGAP26 ARHGAP4
ARHGAP45 ARHGDIB ARHGDIG ARHGEF18 ARHGEF3 ARHGEF40 ARHGEF6 ARID5B ARL3 ARL5C ARL6 ARL6IP1 ARMC1 ARMC12 ARMC6 ARMC7 ARMH1 ARPC1B ARPC4 ARPC4-TTLL3 ARPIN ARPIN-AP3S2 ARRDC1-AS1 ARRDC2 ARSB
ARSJ ART5 AS3MT ASAP1 ASAP3 ASB13 ASB16-AS1 ASB2 ASB7 ASCC2 ASH2L ASIC4 ASPHD1 ATAD2B ATAD3B ATE1 ATF5 ATF6 ATF6B ATG10 ATG13 ATG16L2 ATG2A ATG3 ATG9A
ATM ATOH1 ATOX1 ATP10A ATP13A2 ATP13A4 ATP1A2 ATP1A3 ATP1B1 ATP5MC2 ATP5ME ATP5MK ATP5PD ATP5PF ATP6V0D1 ATP6V1C2 ATP6V1E2 ATP7B ATP8B2 ATP9B ATPAF2 ATR ATRAID ATRIP ATRN
ATXN2 AUNIP AUP1 AURKA AURKB AXDND1 B2M B3GALT5-AS1 B3GALT6 B3GNT5 B4GALNT3 B9D2 BAALC-AS2 BABAM1 BABAM2 BACC1 BAG3 BAHD1 BAIAP2L1 BANF2 BAP1 BARD1 BATF3 BAZ2A BBOF1
BBOX1 BBS4 BCAM BCAN BCAP31 BCAS3 BCAT2 BCCIP BCDIN3D BCKDHA BCL2L12 BCL7B BCL7C BCRP3 BCS1L BDKRB2 BEST1 BHLHE23 BHLHE40 BHLHE41 BHMT BICDL1 BICRA BICRAL BIK
BIRC2 BIRC3 BIRC5 BKGD BLM BLOC1S6 BLTP3A BLZF1 BMAL2 BMI1 BMP2 BMP3 BMP8A BMPER BMPR1B BMS1P4 BNC2 BNIP1 BNIP3L BOC BOLA3 BOLA3-DT BOLL BOP1 BORA
BORCS8 BORCS8-MEF2B BPGM BPHL BRAP BRCA1 BRCA2 BRCC3 BRF2 BRINP3 BRIX1 BROX BRSK1 BRWD1-AS1 BST1 BTBD1 BTBD10 BTBD17 BTBD2 BTBD6 BTBD7 BTBD9 BTF3L4 BTN1A1 BTN2A2
BTN2A3P BTN3A2 BTN3A3 BUB1 BUB3 C10orf105 C10orf67 C10orf71 C11ORF48 C11orf68 C12orf56 C12orf57 C14orf119 C14orf39 C15orf32 C16orf46 C16orf95 C17orf58 C18orf32 C18orf54 C19orf44 C19orf48P C1orf174 C1orf198 C1orf35
C1orf50 C1orf53 C1orf74 C1QL1 C1QTNF1 C1QTNF7 C1R C21orf58 C22orf23 C22orf39 C2CD3 C2orf76 C3orf52 C3orf62 C3orf80 C4orf33 C4orf36 C4orf46 C5orf34 C6orf118 C6orf120 C6orf132 C6orf141 C6orf52 C7orf57
C8G C8orf34 C9orf50 CA11 CA13 CA14 CABLES2 CACNA1D CACNB2 CACNB4 CACNG2 CACTIN-AS1 CADPS2 CALB2 CALD1 CALHM2 CALY CAMK1 CAMKK2 CAPN10 CAPN15 CARMIL1 CARTPT CASP7 CASP8AP2
CASTOR1 CASTOR3P CBR3 CBX5 CBX8 CBY1 CC2D1B CCDC102A CCDC121 CCDC127 CCDC13 CCDC134 CCDC138 CCDC15 CCDC157 CCDC163 CCDC169 CCDC169-SOHLH2 CCDC170 CCDC177 CCDC178 CCDC180 CCDC181 CCDC22 CCDC25
CCDC3 CCDC34 CCDC38 CCDC39 CCDC57 CCDC59 CCDC68 CCDC82 CCDC83 CCDC86 CCDC97 CCKAR CCM2 CCN2 CCN3 CCNA1 CCNA2 CCNB2 CCND3 CCNDBP1 CCNE1 CCNF CCNJL CCNL2 CCNO
CCPG1 CCSAP CCT6A CCT6A2P CD177 CD1D CD248 CD274 CD300A CD320 CD38 CD44 CD55 CD72 CD82 CD9 CD99P1 CDC123 CDC16 CDC20B CDC25A CDC34 CDC37 CDC42 CDC42BPB
CDC42EP2 CDC42SE1 CDC45 CDC6 CDCA5 CDCA8 CDCP1 CDH1 CDH15 CDH18 CDH3 CDH7 CDH9 CDK10 CDK2 CDK5 CDK5RAP3 CDKL1 CDKN2A CDKN2B CDKN2B-AS1 CDKN2D CDNF CDT1 CDX1
CDX2 CEBPZ CECR7 CELF4 CENATAC CENPA CENPBD1P CENPF CENPH CENPL CENPN CENPP CEP112 CEP131 CEP152 CEP19 CEP20 CEP295 CEP41 CEP44 CEP55 CEP70 CEP72 CEP83 CEP97
CERCAM CERS6 CES1P1 CES2 CES3 CFAP144 CFAP20DC CFAP210 CFAP251 CFAP299 CFAP300 CFAP410 CFAP418 CFAP44 CFAP57 CFAP58 CFAP61 CFAP69 CFAP73 CFAP91 CFLAR CFTR CGNL1 CH25H CHAC1
CHAC2 CHAD CHAF1B CHCHD4 CHCHD6 CHD8 CHDH CHERP CHFR CHGB CHKB CHKB-CPT1B CHLSN CHMP1A CHMP1B CHMP2B CHMP3 CHMP4A CHMP5 CHMP6 CHP2 CHRD CHRDL2 CHRM1 CHST14
CHTF18 CHURC1 CHURC1-FNTB CIAO1 CIAO2B CIAO3 CIAPIN1 CIART CIBAR1 CIBAR1-DT CIDECP1 CIMAP1C CIMAP3 CIMIP6 CINP CISD2 CISH CIT CITED1 CIZ1 CKAP2L CKM CLCN6 CLDN11 CLDN3
CLMB CLMN CLN6 CLN8 CLPSL2 CLPTM1L CLSTN1 CLXN CLYBL CMAHP CMC1 CMC2 CMC4 CMKLR2 CMPK2 CMSS1 CMTM5 CMTM7 CMYA5 CNGA3 CNOT9 CNP CNPPD1 CNPY1 CNPY2
CNTLN CNTN4 CNTN5 CNTN6 CNTNAP5 COA4 COA7 COBLL1 COCH COG1 COL11A1 COL12A1 COL13A1 COL14A1 COL16A1 COL1A2 COL24A1 COL25A1 COL27A1 COL4A1 COL4A2 COL4A3 COL4A4 COL4A6 COL5A1
COL6A2 COL7A1 COMMD10 COMMD4 COPA COPE COPG1 COPRS COPS8 COQ5 COQ6 COQ9 CORIN CORO1B CORO2A CORT COX11 COX15 COXFA4 COXFA4L2 CPAMD8 CPEB1 CPED1 CPLANE2 CPLX2
CPNE5 CPNE6 CPNE8 CPNE9 CPQ CPSF4 CPSF4L CPT2 CPTP CPVL CR1 CR1L CRABP2 CRACDL CRAMP1 CRAT CREB3 CREB5 CRELD2 CRIP3 CRIPT CRISPLD2 CROCC CROT CRPPA
CRTAP CRTC1 CRYAB CRYBA2 CRYGN CRYL1 CRYM CRYZ CSF1 CSK CSMD1 CSNK1D CSPG4 CSPG5 CSPP1 CSTB CSTF1 CT62 CTBS CTC1 CTHRC1 CTRB1 CTSC CTSD CTSH
CTSK CTSO CTTN CTU2 CUEDC2 CUTC CWC27 CX3CL1 CXCL1 CXCL16 CXCL2 CXCL3 CXCL5 CXCL6 CYB561 CYB561A3 CYB5A CYB5B CYB5D1 CYB5R1 CYBC1 CYBRD1 CYP20A1 CYP24A1 CYP26B1
CYP26C1 CYP27A1 CYP27C1 CYP2W1 CYP39A1 CYP4V2 CYS1 CYSTM1 CYTL1 DAAM2 DAB2 DACT2 DAPK2 DAPK3 DARS1 DARS2 DAW1 DBF4 DBF4B DBI DBN1 DBX1 DBX2 DCAF13 DCAKD
DCBLD2 DCLRE1B DCT DCTD DCTN5 DCTN6 DCUN1D2 DCXR DDIT4L DDN DDX11 DDX11L2 DDX19A DDX27 DDX41 DDX49 DDX51 DDX54 DDX59 DDX60 DEDD2 DEF8 DELE1 DEMA1 DENND2C
DENND6B DEPDC1 DEPTOR DERL2 DERL3 DES DESI1 DEUP1 DEXI DGAT2 DGCR5 DGCR6L DGKE DGKK DGKZ DHDDS DHDH DHFR DHFR2 DHRS12 DHRS3 DHRS4 DHRS4L1 DHRS7B DHX29
DHX32 DHX38 DHX57 DHX8 DIAPH3 DIPK1B DIPK1C DIRAS1 DIRAS3 DIS3L2 DISP2 DKK1 DLAT DLGAP2 DLGAP5 DLK1 DLL3 DLL4 DLX4 DLX5 DMAP1 DMD DMWD DNAAF3 DNAAF5
DNAH11 DNAH5 DNAH6 DNAH9 DNAI3 DNAI7 DNAJB12 DNAJB14 DNAJB2 DNAJC10 DNAJC14 DNAJC17 DNAJC27 DNAJC27-AS1 DNAJC28 DNAJC4 DNAJC7 DNAL1 DNAL4 DNMBP DNMT3A DNPEP DNPH1 DOC2A DOCK1
DOCK3 DOCK5 DOCK8 DOCK9 DOK7 DOLPP1 DONSON DOP1B DPAGT1 DPH6 DPM1 DPP4 DPP6 DPP7 DPP9 DPY19L1 DPY19L2P2 DPY19L4 DPY30 DPYD DPYS DRAP1 DRC1 DRC2 DRC5
DRC8 DRD5 DSCC1 DSP DTNBP1 DTX3L DUOXA1 DUS2 DUSP12 DUSP15 DUSP23 DUSP28 DXO DYNC1H1 DYNC2LI1 DYNLL1 DYNLRB2 DYNLT2 DYNLT5 DZANK1 DZIP1L E2F2 E2F3 E2F5 E2F7
EARS2 ECEL1P2 ECH1 ECI1 ECRG4 ECSIT EDEM2 EDF1 EEA1 EED EEF1A2 EEF1AKMT1 EEF1AKMT3 EEF1G EEF2 EFCAB12 EFCAB13 EFEMP1 EFHC1 EFNA1 EFNA5 EFNB3 EFTUD2 EGFL6 EGFLAM
EGR1 EHD4 EI24 EID2 EIF2A EIF2B1 EIF2B4 EIF2D EIF2S3 EIF3I EIF3K EIF4A3 EIF4E3 EIF4EBP3 EIF4ENIF1 EIF6 ELAPOR1 ELAVL4 ELL3 ELMO1 ELOVL3 ELP2 ELP4 ELP6 EMB
EMBP1 EMC1 EMC10 EMC6 EMC7 EME1 EME2 EMG1 EMILIN3 EML6 ENGASE ENKUR ENO4 ENPEP ENPP1 ENPP2 ENPP4 ENPP5 ENTPD5 ENTPD7 ENTREP2 ENY2 EOLA1 EOLA2 EOMES
EPHA10 EPHA6 EPHX3 EPHX4 ERAL1 ERBB3 ERBB4 ERCC3 ERCC6L ERCC6L2 ERCC6L2-AS1 ERCC8 EREG ERG28 ERGIC3 ERH ERICH3 ERICH6B ERLIN1 ERLIN2 ERMAP ERMARD ERMP1 ERO1B ERP29
ERRFI1 ERVMER34-1 ESF1 ESRP1 ESRRG ESX1 ESYT3 ETFB ETFDH ETFRF1 ETV7 EVC2 EVX2 EWSAT1 EXO1 EXO5 EXOC2 EXOC3 EXOC3-AS1 EXOSC5 EXPH5 EYS F2RL1 FA2H FAAP100
FADS6 FAHD2B FAM110B FAM111B FAM114A1 FAM117A FAM120A FAM120AOS FAM131B FAM131C FAM13A FAM149A FAM156A FAM161A FAM161B FAM162B FAM168B FAM171A2 FAM184B FAM201A FAM217B FAM234A FAM24B FAM24B-CUZD1 FAM43A
FAM47E-STBD1 FAM50B FAM53A FAM53C FAM76A FAM78A FAM89A FAN1 FANCA FANCD2 FANCI FAP FARP2 FARS2 FASN FASTKD3 FASTKD4 FAU FBF1 FBH1 FBLIM1 FBLL1 FBLN2 FBLN5 FBLN7
FBN3 FBXL18 FBXL21P FBXL8 FBXL9P FBXO10 FBXO17 FBXO2 FBXO30 FBXO4 FBXO44 FBXO48 FBXW11 FBXW5 FBXW7 FBXW9 FCF1 FDX2 FDXACB1 FDXR FEN1 FER FERMT2 FERRY3 FES
FGF10 FGF11 FGF14 FGF22 FGF5 FGF9 FGFR1 FGFR1OP2 FGFR4 FGGY FGR FHAD1 FHDC1 FHIP1A FHIT FIBIN FIBP FIG4 FIRRM FIS1 FKBP11 FKBP15 FKBP1B FKBP3 FKRP
FLJ13224 FLJ16779 FLJ21408 FLJ30679 FLJ33534 FLJ36777 FLJ44511 FLJ45079 FLT3 FLT4 FLVCR2 FMC1 FMO5 FNDC4 FNDC9 FOS FOSL2 FOXA1 FOXD1 FOXI2 FOXP2 FOXQ1 FOXRED1 FRAS1 FREM2
FREM3 FRG1BP FRMD8 FRMPD1 FSBP FSCN1 FSD1L FSTL3 FSTL5 FTL FTSJ3 FUBP1 FUBP3 FUOM FUT9 FZD10 G2E3 GAB1 GABARAP GABPB1 GABRB1 GABRE GABRG1 GADD45G GADL1
GAK GAL GALNS GALNT12 GALNT15 GALNTL6 GALR2 GAP43 GARIN5A GARNL3 GARS1 GART GAS2 GAS2L3 GASK1A GATA2 GATA6 GATB GATD3 GBA1LP GBE1 GBX2 GCAT GCC1 GCC2
GCGR GCHFR GCLC GCN1 GCOM1 GDF11 GDF5 GDPD2 GEMIN7 GEMIN8 GET4 GFER GFRA3 GFUS GGACT GGN GGT1 GGTA1P GHR GHSR GID4 GINS1 GINS3 GINS4 GIPC1
GIPC2 GIT1 GIT2 GJA3 GJB2 GJB3 GJB6 GJC1 GKAP1 GLB1L2 GLCE GLDN GLI4 GLIPR1L2 GLIPR2 GLMN GLOD4 GLP1R GLRA1 GLRA3 GLS2 GLT1D1 GLT8D1 GLYATL1 GM2A
GMPPA GMPR2 GMPS GNA14 GNAI3 GNAS GNG11 GNG12 GNG3 GNMT GNPDA1 GNPTG GNRHR2 GNS GOLGA1 GOLGA2 GOLT1A GON7 GPALPP1 GPAT3 GPATCH4 GPBP1L1 GPHA2 GPI GPR107
GPR150 GPR151 GPR153 GPR155 GPR157 GPR17 GPR25 GPR3 GPR52 GPR6 GPR68 GPR83 GPR88 GPRIN1 GPS1 GPX1 GPX3 GREB1L GREM1 GREM2 GRHL2 GRIN2A GRIP1 GRK4 GRM2
GRM5 GRM6 GRN GRPEL2 GRTP1 GRWD1 GSPT1 GSS GSTM2 GSTO2 GSX1 GTF2H1 GTF2H3 GTF3C1 GTF3C6 GTPBP10 GTPBP4 GTSE1 GUCD1 GUCY1B2 GUCY2EP GUSB GUSBP5 GXYLT1 GXYLT2
GYG1 H2AC11 H2AC17 H2AC4 H2AC8 H2AZ2 H2BC10 H2BC11 H2BC3 H2BC8 H2BC9 H3C10 H3C11 H3C8 H4C2 H4C3 HACL2 HADHB HAP1 HAPLN4 HAR1A HARBI1 HARS1 HARS2 HAS2
HAS2-AS1 HAS3 HAUS4 HAUS5 HBEGF HBM HCFC1R1 HCG25 HCK HCN4 HCRTR1 HDAC10 HDAC3 HDAC9 HEBP1 HELLS HELQ HELT HELZ2 HEMK1 HEPN1 HERC5 HES1 HES2 HES5
HES7 HEXIM2 HGC6.3 HGSNAT HHIP HHIPL1 HIGD2A HIGD2B HINFP HINT1 HIP1 HIRIP3 HLA-L HLCS HLX HMBOX1 HMCN1 HMG20A HMGB1 HMGB3P1 HMGCS2 HMGN2 HMGN4 HMOX1 HMSD
HMX1 HMX3 HNMT HNRNPA1 HNRNPA1P10 HNRNPUL2 HNRNPUL2-BSCL2 HOMER3 HOMEZ HORMAD2 HOTAIRM1 HOTTIP HOXA1 HOXA11-AS HOXA13 HOXA4 HOXB13 HOXC13 HPCAL4 HPDL HPGD HPS5 HPSE HRAS HRCT1
HS3ST3A1 HS3ST3B1 HS6ST3 HSCB HSD11B1L HSD11B2 HSD17B1 HSD17B10 HSD17B14 HSD17B2 HSD3B7 HSD52 HSF1 HSF2BP HSF4 HSPA14 HSPA2 HSPA9 HSPB2 HSPB2-C11orf52 HSPB3 HSPBAP1 HSPH1 HTR1A HTR7
HTR7P1 HTRA1 HTRA4 HTT HYAL2 HYAL3 HYCC2 HYDIN HYI HYKK IARS1 IBA57 ICAM1 ICAM5 ICE1 ICOSLG ID3 IDS IER2 IER5 IFI27L2 IFI30 IFI6 IFIH1 IFIT1
IFNLR1 IFRD2 IFT20 IFT38 IFT52 IFT56 IFT70B IFT80 IFT88 IGF2-AS IGFBP3 IGFBP5 IGFBP6 IGFBP7 IGHMBP2 IGLON5 IGSF3 IGSF8 IKBKB IKZF2 IL10RA IL10RB IL15 IL17RA IL17RB
IL17RC IL1RAP IL1RN IL27RA IL6R ILDR2 ILK IMMP1L IMPA2 INAFM1 INHA INO80E INPP1 INPP4B INPP5A INPP5J INPPL1 INSYN2A INTS13 INTS4 INTS9 IPMK IQCE IQCJ IQCJ-SCHIP1
IQCK IQCN IQGAP2 IQUB IRAG1-AS1 IRAK4 IRF1 IRF2 IRF8 IRS4 IRX5 IRX6 ISCA2 ISG20 ISL1 ISM2 ISY1 ISY1-RAB43 ISYNA1 ITGA1 ITGA11 ITGA3 ITGA4 ITGB3 ITGB5
ITIH5 ITPKA ITPR1 ITPRIP ITPRIPL1 IWS1 JAK2 JAK3 JARID2 JCAD JKAMP JMJD4 JMJD7 JMJD7-PLA2G4B JMJD8 JOSD1 JPH2 JUN JUNB KANK1 KANK2 KANK4 KAT2A KAT2B KAT6B
KATNAL2 KATNIP KAZALD1 KCNA1 KCNA4 KCNB1 KCNC3 KCND3 KCNE3 KCNG3 KCNH1 KCNH3 KCNH8 KCNJ12 KCNJ5 KCNJ8 KCNK13 KCNMA1 KCNN2 KCNQ5 KCNS2 KCNS3 KCNT2 KCNV1 KCP
KCTD19 KCTD5 KDM6A KDR KDSR KGD4 KIAA0040 KIAA0825 KIAA1143 KIAA1217 KIAA2013 KICS2 KIF12 KIF13B KIF14 KIF17 KIF18B KIF19 KIF23 KIF24 KIF4A KIF5A KIF6 KIF9 KIRREL2
KIZ KL KLC2 KLF15 KLHDC3 KLHDC4 KLHDC8A KLHDC9 KLHL1 KLHL17 KLHL18 KLHL2 KLHL28 KLHL34 KLHL35 KLHL38 KLRG2 KMT5A KNDC1 KNL1 KNTC1 KRABD3 KRABD4 KREMEN1 KREMEN2
KRT10-AS1 KRT19 KRT7 KRTAP12-1 KRTAP12-3 KRTCAP2 KRTCAP3 KSR2 KTI12 KTN1 KTN1-AS1 KY KYAT1 L1CAM L3HYPDH L3MBTL1 L3MBTL2 LACTB LAD1 LAMA3 LAMA4 LAMB2 LAMTOR2 LAMTOR5 LAP3
LARP6 LARP7 LARS2 LATS2 LAYN LBX2 LCAT LCLAT1 LDB2 LENG1 LENG8 LENG9 LEPR LETMD1 LGALS8-AS1 LGALSL LGI1 LGI2 LGR5 LHFPL1 LHFPL3 LHFPL5 LHX1 LHX2 LIAT1
LIG1 LIMA1 LIN28A LIN52 LIN54 LIN7A LINC00173 LINC00222 LINC00235 LINC00265 LINC00309 LINC00319 LINC00324 LINC00327 LINC00336 LINC00339 LINC00426 LINC00467 LINC00472 LINC00473 LINC00475 LINC00652 LINC00685 LINC01550 LINC02897
LINC02908 LINC03042 LIPT1 LIX1L LMBR1 LMF2 LMNA LMNTD2 LMO1 LMO2 LMO4 LMOD1 LMTK1 LMTK3 LMX1B LNP1 LNPK LOC100128398 LOC100128531 LOC100129027 LOC100129931 LOC100130880 LOC100130950 LOC100130992 LOC100131496
LOC100131655 LOC100132356 LOC100132891 LOC100192426 LOC100268168 LOC100270804 LOC100272217 LOC100288181 LOC100288974 LOC100289511 LOC100379224 LOC100499484 LOC100499489 LOC100505622 LOC100505715 LOC100506023 LOC100506083 LOC100506178 LOC100506314 LOC100506469 LOC100507156 LOC100507373 LOC100507501 LOC100507557 LOC100631378
LOC113230 LOC145783 LOC148413 LOC148709 LOC150776 LOC151174 LOC151484 LOC153684 LOC155060 LOC200726 LOC221122 LOC253573 LOC257396 LOC283070 LOC284395 LOC284798 LOC284865 LOC285626 LOC285847 LOC286059 LOC286189 LOC339593 LOC339803 LOC344967 LOC375196
LOC389332 LOC389705 LOC389765 LOC391322 LOC392232 LOC399815 LOC400620 LOC440028 LOC440461 LOC440896 LOC63930 LOC643387 LOC644554 LOC645434 LOC646938 LOC646999 LOC728323 LOC728752 LOC730101 LOC730102 LOC93622 LONRF2 LPIN1 LPIN2 LPP
LPP-AS2 LRAT LRFN5 LRP2 LRR1 LRRC1 LRRC2 LRRC23 LRRC27 LRRC28 LRRC32 LRRC36 LRRC38 LRRC40 LRRC46 LRRC55 LRRC56 LRRC71 LRRC75B LRRC8A LRRC8C LRRC8C-DT LRRK1 LRRK2 LRTOMT
LRWD1 LSM14B LSM4 LSM7 LSS LTB4R2 LTBP1 LTBP2 LVRN LY6S-AS1 LYAR LYRM2 LYRM4 LYRM9 LYSET LYSMD3 LZIC LZTR1 M6PR MAB21L1 MAB21L2 MAD2L1 MAD2L2 MAF MAFG
MAFG-AS1 MAGEF1 MAIP1 MAL MALT1 MAMDC2 MAN1B1 MAN2A2 MAN2B1 MAN2B2 MAP1A MAP1S MAP2K1 MAP3K5 MAP6D1 MAPK11 MAPK3 MAPK6 MAPK8IP2 MAPK9 MAPKAPK5 MAPKAPK5-AS1 MARCHF1 MARCHF10 MARCHF9
MARK1 MARK4 MARVELD2 MARVELD3 MASP1 MAST1 MAST4 MATCAP2 MATN3 MAVS MAX MBD4 MBD5 MBNL1 MBNL3 MBP MC4R MCEE MCF2L2 MCIDAS MCM10 MCM3 MCM3AP MCM4 MCM8
MCMDC2 MCOLN1 MCOLN3 MCRIP1 MDC1 MDFI MDGA2 MDH2 ME2 MED12 MED12L MED26 MED29 MED30 MED31 MEDAG MEF2B MEGF11 MEIOB MEIS3 MELK MEOX2 MERTK MESP2 MET
METAP1 METAP1D METTL1 METTL14 METTL25 METTL2A METTL4 METTL8 MFAP1 MFF MFNG MFSD11 MFSD12 MFSD2B MGARP MGC72080 MGMT MIA3 MIB2 MICAL2 MICALL2 MIDEAS MINAR1 MINDY1 MINDY4
MIPEP MIR106B MIR1181 MIR122 MIR124-1 MIR124-2 MIR1248 MIR1253 MIR1258 MIR1266 MIR1306 MIR1470 MIR1539 MIR188 MIR191 MIR192 MIR193B MIR194-2 MIR203A MIR210HG MIR219A2 MIR22HG MIR26A1 MIR29A MIR29B1
MIR3131 MIR3136 MIR3150B MIR3153 MIR3175 MIR3178 MIR3185 MIR346 MIR34C MIR3591 MIR3618 MIR3649 MIR3655 MIR3656 MIR3665 MIR3677 MIR374A MIR375 MIR383 MIR3912 MIR3935 MIR3939 MIR3973 MIR4252 MIR4309
